microRNA set: Carbon tetrachloride
Species: Rattus norvegicus
Database: miEAA, SM2miR mature

microRNAs (12):
rno-miR-153-3p, rno-miR-298-5p, rno-miR-29c-3p, rno-miR-327, rno-miR-342-3p, rno-miR-363-3p, rno-miR-370-3p, rno-miR-374-5p, rno-miR-409a-5p, rno-miR-494-3p, rno-miR-503-5p, rno-miR-542-3p
